Phenotype: cell size: normal
Species: Saccharomyces cerevisiae S288C
Database: Saccharomyces Genome Database phenotype annotations
Description: The size of the cell.

Genes whose perturbation gives this phenotype (8):
- CDC1 (putative lipid phosphatase CDC1): conditional, classical genetics, elevated temperature (36°C) PMID:17248617
- CDC19 (pyruvate kinase CDC19): conditional, classical genetics, elevated temperature (36°C) PMID:17248617
- CDC25 (Ras family guanine nucleotide exchange factor CDC25): conditional, classical genetics, elevated temperature (36°C) PMID:17248617
- CYR1 (adenylate cyclase): conditional, classical genetics, elevated temperature (35°C) PMID:6305691
- HXT11 (hexose transporter HXT11): overexpression, classical genetics PMID:15022016
- PPE1 (phosphoprotein phosphatase methylesterase 1): overexpression, classical genetics PMID:15022016
- WHI3 (mRNA-binding protein WHI3): unspecified, classical genetics PMID:11290704
- WHI4 (Whi4p): null, classical genetics PMID:11290704
